# L-threonine metabolic process

Organism: Nakaseomyces glabratus CBS 138
Source: Gene Ontology annotations
Aspect: biological process
Evidence codes: IEA electronic annotation

The chemical reactions and pathways involving threonine (2-amino-3-hydroxybutyric acid), a polar, uncharged, essential amino acid found in peptide linkage in proteins.

Genes annotated directly (1):
- CAGL0J00649g: acts upstream of or within, IEA

Identifier: GO:0006566
Synonyms: threonine metabolism
Parent terms: is a proteinogenic amino acid metabolic process
